Congenital nephrotic syndrome Finnish type
Homo sapiens, Enrichr library Rare Diseases AutoRIF ARCHS4 Predictions

Set type: genes associated with a disease
Resource: https://amp.pharm.mssm.edu/geneshot/

Genes (200):
NFE2L1, CYFIP1, GAA, PNPLA6, EPAS1, LAMP1, ANKRD52, ERF, FLNB, TMBIM1, ANPEP, CTSD, MMP14, LAMB2, TBC1D2, TAOK2, GRINA, EVC, MYH9, SNX9, TFE3, TSPAN4, PDXK, NDST1, SELENON,
CRIM1, AKT1, ACTN1, H6PD, CHMP4B, HEXB, TGOLN2, NIBAN2, SHC1, CNOT12, CTSZ, MLEC, LAMB1, FCGRT, SCARB2, ANO6, BMP1, RAB5C, ACTN4, NAGLU, ZDHHC5, ABL1, GALNT2, INPPL1, RAB11FIP5,
ATP13A3, FLNA, MAN2B1, ZC3H7B, TBC1D9B, NCOR2, NOMO1, MOGS, BLTP2, PTK7, LRP1, CD151, TPCN1, PVR, ITGB1, CTNNA1, SNX33, SH3PXD2B, TLN1, APP, SORBS3, LAMC1, SUPT6H, SQSTM1, FKBP10,
SEC61A1, ATRN, WDR1, FURIN, MGAT1, MGAT4B, SLCO2B1, MRC2, SPTBN1, ARHGEF11, SHB, EMILIN1, TM9SF3, CTSL, SLC39A13, LRP10, PLXNB2, NOTCH2, APLP2, LRP5, PI4K2A, NOMO2, GNS, KIF1C, CD276,
TBC1D2B, LASP1, NUCB1, ARHGEF10L, GANAB, NOP9, SLC16A3, TPM4, SLC12A4, ZSWIM8, CAPNS1, C1QC, MYO1E, SERPINH1, ENG, TMEM63B, RRBP1, CALR, TRIO, SPHK1, GPR107, FOSL2, FNDC3B, ACADVL, NBL1,
CD81, A2M, LHFPL2, PLCB3, MAPKAPK2, PPARD, INF2, ARHGAP31, EPS8L2, GRN, EIF4G1, TTYH3, ITGB5, SELENOP, NID1, TMEM127, LGALS3BP, GSN, NECTIN2, SPSB1, ARHGEF17, CTSB, SRXN1, LMNA, CYP27A1,
IL13RA1, SLC4A2, P4HB, ADAM9, MYO1C, FLII, TM9SF4, SLC38A10, COL4A2, EHD2, PXDC1, SURF4, SLC39A7, BCAR1, SLC39A14, CTNND1, KIFC3, TNS3, HEG1, MYOF, SRC, DAG1, OSMR, PLEKHM2, ECE1,
TIMP2, HDLBP, ACP2, EPB41L2, PLOD1, SDC2, MINK1, SH3PXD2A, SDF4, CDC42BPB, ABCC1, CHPF2, GNA11, CTSA, FAM20C, TGFBR2, ABCD1, CHPF, PTPRM, CLPTM1, CKAP4, TRIP10, TJP2, COL18A1, PLXND1
